Organism: Homo sapiens
Source: GenCC gene-disease validity submissions

Genes (1):
- DHX30 (DExH-box helicase 30): definitive (autosomal dominant, ClinGen) PMID:29100085 PMID:34020708; strong (autosomal dominant, Labcorp Genetics (formerly Invitae)) PMID:29100085; strong (autosomal dominant, G2P) PMID:29100085; strong (autosomal dominant, PanelApp Australia) PMID:29100085; 1 more

Disease: neurodevelopmental disorder with severe motor impairment and absent language
Identifier: MONDO:0060622
